Cortical plate
Mus musculus, Enrichr library Allen Brain Atlas

Set type: genes expressed above or below the brain average in a brain structure
Resource: http://www.brain-map.org/

Up-regulated or higher (301):
Slc39a1, Casc3, Kcnh3, Gpa33, Trak2, Samd7, Lct, Epha4, Hecw2, Filip1l, Ubtd2, Fam124a, Slc60a1, Xpnpep1, Dnase1l2, Midn, Kcnb1, Dcx, Cadm2, Plekha2, Sp8, Mical2, Chrd, Spink8, Gjd4,
Ndst3, Echdc2, Pcdhb4, Gcnt1, Fbln2, Acvr2b, Zeb2, Kcnh7, Fat3, Capn6, Ppfibp1, Dscaml1, Cpa6, Extl1, Klhdc1, Srsf6, Cdc42se2, Pak6, Tbc1d30, Hkdc1, Fhl2, Neurod6, Apold1, Iqgap2, CLEC18B,
Fgf8, Map3k1, Gpr161, Sidt1, Cdc26, Tnnc1, Hpgds, Arhgef25, Frzb, Thrb, Tnfrsf11a, Dyrk2, KIAA1107, Figla, Fosb, Inhba, Id2, Lipt1, Prex1, Smyd5, Zbtb16, Rnf146, Dtx4, Oxsm, Fadd,
Gatad2b, Adamts19, Akirin1, Pdk1, Dio2, Cnksr2, Dpp3, Gipc1, Vps8, St14, Pcdhgc5, Epha7, Arf3, Rtn4rl2, Gng4, Nol4, Dolpp1, Grin2a, Stard3, Enc1, Smtnl1, Pdzrn3, Hivep3, Kdm5b, Entpd1,
Gpd2, Ppid, Prpf39, Srpx, Gca, Alk, Mef2c, Ociad2, Pclo, Usp12, Abcb6, Lama3, Klf10, Chrnd, Fyn, Sp3, Ros1, Cav2, Egln1, Dkkl1, Csn2, Mmadhc, Hoxc12, Limch1, Oip5,
Hgf, Scube1, Vps4b, Opn1sw, Mboat2, Ccnt1, Gadd45b, Pitpnm2, Kcnb2, Cdk2ap2, Tbr1, Pik3r1, Ptges2, Egr2, Klk5, Mat2b, Ncf2, Dusp6, Syt16, Fgf4, Zdhhc8, Plxnd1, Tspan5, TCTE3, C17ORF96,
Hoxb8, Sec61a1, Rbm7, Egr3, Rb1, Nmb, Papolg, Ankra2, Cimap1c, Ablim3, Slc9a9, Vipr1, Bmp1, Snai1, Slc10a7, Cdh12, Ccbe1, Fgfr1op2, Kcnj6, Pak5, Mras, Ing2, Itpa, Vopp1, Yy1,
Tcof1, Dlgap3, Exoc8, Otop2, Tmem132d, CXORF56, Celf5, Afap1l1, Dpp8, Slc16a8, Cox18, Tnrc6c, ZNF43, Itgav, Gdpd4, Ttc9b, Fam171b, Myl4, Rasa2, Atoh8, Camk1g, Ccdc86, Cdh10, Alx3, Abcd2,
Adrb1, Pde8b, Ier5, Dpy19l1, C8ORF46, Xrcc3, Lysmd4, Rragd, Zfp697, Polr3h, Bmp3, Lgr6, Ptgs2, Thpo, Dcbld2, Snw1, Foxn4, Slc9a2, Ccn3, Hcfc2, Hrh2, Prickle1, Per1, Apln, Serpinc1,
Rock2, Septin8, Gopc, Cry2, Dusp14, Xkr7, Dctn6, Pcdha6, Eomes, Pknox2, Lamc2, Nr3c2, Csmd1, Il1rn, Creb3l4, Adamts9, Arpp19, Sall1, Acap1, Fam184a, Ifrd1, Acap2, Wnt10a, Ctnnd2, R3hdm1,
Tmem198, Tcf4, Stard8, Glt8d2, Taf1a, Ccng2, Tyrp1, Hoxd12, Kank3, Abl2, Arl15, Gsc2, Rasal2, Nectin3, Zfp281, Nr4a1, Golga4, Per2, Fam131a, Cdhr1, Dpp4, A2ml1, Septin1, Myo9b, Epor,
Kcnq5, Cebpe, Utp25, C9ORF41, Nlk, Cggbp1, Grip2, Il17ra, Pcdh20, Mtmr12, Susd5, Cckbr, Satb2, Sstr4, Padi3, Arc, Slc27a5, C17ORF59, Spry2, Ltk, Dr1, Mas1, Faah, Cyrib, Cdca2,
Dusp3

Down-regulated or lower (300):
Abat, Abca2, Abcc2, Ache, Acyp2, Adam11, Adamts2, Adipor2, Akap12, Aldh1a2, Aldh1l1, Aldoc, Amy2b, Ankrd24, Ankrd34b, Ankrd55, Anln, Antkmt, Anxa5, Apeh, Aqp4, Arhgap36, Arhgef40, Arl10, Arl2,
Arrdc1, Arrdc3, Asl, Aspa, Atp11a, Atp13a4, Atp1a2, B3galt5, Baiap3, Bcan, Bend6, Btd, Ca2, Cachd1, Cacna2d2, Calb2, Calcb, Calcr, Carhsp1, Carmil3, Cast, Cct8, Cd81, Cd83, Cd99l2,
Cdk5, Ciao1, Clcn5, Cldn11, Clgn, Cmtm5, Col11a1, Col15a1, Coq7, Crebl2, Crlf2, Crot, Cryab, Csrp1, Cstb, Daam2, Dbi, Ddt, Dennd1b, Dennd5a, Dhrs13, Dlk1, Dpysl5, Ece2, Ecel1,
Echs1, Edil3, Efemp2, Eif5a2, Elovl5, Endod1, Entpd3, Epha8, Ephb1, Esrrg, Esyt1, Etfrf1, Evi2a, F2r, Fa2h, Fads6, FAM127A, FAM127C, Fgfr1, Fgfr2, Fgfr3, Fnbp1, Fnta, Fstl1, Fzd8,
Gabrg1, Gabrq, Galr1, Gatm, Gbx2, Gjb6, Gjc3, Gkap1, Glra1, Glra2, Glra4, Gltp, Glul, Gpld1, Gpr101, Gpr137, Gpr37, Gpx3, Grb10, Ngb, Hcn2, Hcrtr1, Hjurp, Hmga1, Hopx,
Hs6st2, Hspb8, Htr1b, Htr2c, Id4, Igdcc4, Inpp5f, Insig1, Irx2, Isl1, Isyna1, Itgb1bp1, Itih3, Jkamp, Kank4, Kat2b, Kcng4, Kctd9, KIAA0930, Klf7, Kndc1, Ldlr, Lgals8, Lhx5, Lpin1,
Lrig1, Lrsam1, Ltbp3, M6pr, Maged2, Magel2, Maob, Map2k6, Map3k10, Ebf3, Minar1, Mmel1, Mobp, Mog, Mrap2, Msl1, Msto1, Mag, Mtrr, Mtss1, N4bp2, Ndn, Ndrg1, Ndrg2, Ndufs1,
Nefh, Ngfr, Nherf2, Nit2, Nova1, Nrbp1, Nrsn2, Nsmaf, Nxph4, Odf4, Olig1, Opalin, Oprl1, Oprm1, Optn, Orc3, Osbpl9, Otp, P2rx6, Pacs2, Paip2b, Pcolce2, Pcsk1n, Pdk3, Peg10,
Peg3, Pgm1, Pigt, Plcd1, Plcd4, Plekhg3, Plekhh1, Plod1, Plp1, Pnpla6, Pnpo, Podxl2, Pofut2, Polr2m, Prdx1, Mbp, Prr18, Prr5l, Prrx2, Psat1, Ptgds, Pmp22, Qdpr, Qki, Rab3il1,
Rasgrp3, Rbms3, Rec8, Resp18, Ret, Rfk, Rgs10, Rhog, Rit2, Rnf13, Rpn2, Rps24, S100a16, S100b, Samhd1, Scg2, Selenop, Sema4g, Sema6d, Septin4, SERPINB1, Sgpp2, Slbp, Slc10a4, Slc17a6,
Slc18a2, Slc18a3, Slc29a1, Slc2a5, Slc38a1, Slc39a14, Slc4a2, Slc4a9, Slc6a11, Slc6a9, Slc8a3, Slc9a7, Snx22, Sox10, Sparc, Ssr1, Stard9, Sv2c, Syt2, Tacr3, Tcf7l2, Tfpi, Tjp3, Tmbim1, Tmem106c,
Tmem63a, Tnrc6a, Tppp3, Tpra1, Trabd, Trip4, Tspan2, Tspan6, Ttc39a, Ttyh2, Tulp4, Txnip, Ubfd1, Ublcp1, Ubr4, Ugt8a, Unc5b, Vat1, Vat1l, Wscd1, Zcchc12, Zdhhc20, Zfhx3, Zfp423, Zfp521
